# regulation of glutamate uptake involved in transmission of nerve impulse (GO:0051946)

Organism: Mus musculus
Source: miEAA, GO Annotations indirect mature

microRNAs (1):
mmu-miR-149-5p
